Organism: Homo sapiens
Source: Probes & Drugs

Targets (8):
- TP53 (tumor protein p53): biochemical pActivity 5.5
- HTT (huntingtin): biochemical pActivity 5.35
- CYP2C19 (cytochrome P450 family 2 subfamily C member 19): biochemical pActivity 5.6
- CYP3A4 (cytochrome P450 family 3 subfamily A member 4): biochemical pActivity 5.45
- LMNA (lamin A/C): biochemical pActivity 5.3
- CYP2C9 (cytochrome P450 family 2 subfamily C member 9): biochemical pActivity 5.5
- NR5A2 (nuclear receptor subfamily 5 group A member 2): cellular pActivity 5.43
- SMN1 (survival of motor neuron 1, telomeric): biochemical pActivity 5.1

Compound: ML-180
